Organism: Homo sapiens
Source: miEAA, GO Annotations indirect mature

microRNAs (12):
- hsa-miR-556-5p
- hsa-miR-6818-3p
- hsa-miR-5003-3p
- hsa-miR-519e-5p
- hsa-miR-514a-3p
- hsa-miR-515-5p
- hsa-miR-489-3p
- hsa-miR-5695
- hsa-miR-27b-5p
- hsa-miR-335-5p
- hsa-miR-519d-5p
- hsa-miR-514b-3p

microRNA set: negative regulation of gastric acid secretion (GO:0060455)
